Organism: Sus scrofa
Source: Gene Ontology annotations
Aspect: biological process
Evidence codes: IBA biological aspect of ancestor; IEA electronic annotation; ISS sequence or structural similarity

Genes annotated directly (2):
- AIF1 (allograft inflammatory factor 1): involved in, ISS
- DOCK8 (dedicator of cytokinesis 8): involved in, IBA; IEA

Genes annotated directly: involved in, IEA (6):
- ABL1 (ABL proto-oncogene 1, non-receptor tyrosine kinase)
- APP (amyloid beta precursor protein)
- ASCL2 (achaete-scute family bHLH transcription factor 2)
- ITGB3 (integrin subunit beta 3)
- P4HB (prolyl 4-hydroxylase subunit beta)
- RHOA (ras homolog family member A)

Further genes annotated to more specific terms (7):
- WNK1 (WNK lysine deficient protein kinase 1)
- WNT5A (Wnt family member 5A)
- ADAM17 (ADAM metallopeptidase domain 17)
- OXSR1 (oxidative stress responsive kinase 1)
- XCL1 (chemokine (C motif) ligand 1)
- CCR2 (C-C motif chemokine receptor 2)
- ADAM10 (ADAM metallopeptidase domain 10)

GO term: positive regulation of T cell migration
Any process that activates or increases the frequency, rate or extent of T cell migration.
Identifier: GO:2000406
Synonyms: positive regulation of T lymphocyte migration; positive regulation of T-cell migration; positive regulation of T-lymphocyte migration
Parent terms: is a positive regulation of lymphocyte migration; is a regulation of T cell migration
Regulates: positively regulates T cell migration
Child terms with annotated genes: positive regulation of T cell chemotaxis (7); positive regulation of T cell extravasation (1); positive regulation of thymocyte migration (2)
